Curated Gene Ontology annotations of one organism
Evidence codes: ISS sequence or structural similarity

NADH dehydrogenase (ubiquinone) activity (molecular function, GO:0008137)
- MT-ND4L (NADH-ubiquinone oxidoreductase chain 4L): enables, ISS

prostaglandin-D synthase activity (molecular function, GO:0004667)
- PTGDS (Prostaglandin-H2 D-isomerase): enables, ISS

retinoid binding (molecular function, GO:0005501)
- PTGDS: enables, ISS

steroid binding (molecular function, GO:0005496)
- Serpina6 (Corticosteroid-binding globulin): enables, ISS

Golgi apparatus (cellular component, GO:0005794)
- PTGDS: located in, ISS

cytoplasm (cellular component, GO:0005737)
- SRY (Sex-determining region Y protein): located in, ISS

extracellular region (cellular component, GO:0005576)
- BDNF (Neurotrophic factor BDNF precursor form): located in, ISS
- PTGDS: located in, ISS

mitochondrial inner membrane (cellular component, GO:0005743)
- MT-ND4L: located in, ISS
- MT-CYB (Cytochrome b): located in, ISS

nuclear membrane (cellular component, GO:0031965)
- PTGDS: located in, ISS

nuclear speck (cellular component, GO:0016607)
- SRY: located in, ISS

nucleus (cellular component, GO:0005634)
- SRY: located in, ISS

respiratory chain complex I (cellular component, GO:0045271)
- MT-ND4L: part of, ISS

rough endoplasmic reticulum (cellular component, GO:0005791)
- PTGDS: located in, ISS

prostaglandin biosynthetic process (biological process, GO:0001516)
- PTGDS: involved in, ISS

regulation of circadian sleep/wake cycle, sleep (biological process, GO:0045187)
- PTGDS: involved in, ISS

Organism: Ursus arctos
